Organism: Caenorhabditis elegans
Source: Alliance of Genome Resources disease annotations
Evidence codes: IEA electronic annotation

Associated genes (1):
- che-11 (WD_REPEATS_REGION domain-containing protein): implicated via orthology, IEA based on IFT140 (Hsa); IEA based on Ift140 (Mmu)

Disease: short-rib thoracic dysplasia 9 with or without polydactyly
An asphyxiating thoracic dystrophy that has material basis in homozygous or compound heterozygous mutation in the IFT140 gene on chromosome 16p13.
Identifier: DOID:0110097
Synonyms: conorenal dysplasia; conorenal syndrome; Mainzer-Saldino chondrodysplasia; Mainzer-Saldino disease; Mainzer-Saldino syndrome; MZSDS
Parent terms: is a asphyxiating thoracic dystrophy; is a autosomal recessive disease; is a cerebellar ataxia; is a retinitis pigmentosa
